# energy expenditure variant

Organism: Caenorhabditis elegans
Source: WormBase phenotype annotations

Variations in the amount of energy consumed by an organism compared to control. Energy expenditure is often determined by assaying oxygen consumption.

Genes whose perturbation gives this phenotype (5):
- rict-1 (RICTOR_N domain-containing protein;Rapamycin-insensitive companion of mTOR domain-containing protein): (allele) WBPaper00032936
- ire-1 (Serine/threonine-protein kinase;non-specific serine/threonine protein kinase): (allele) WBPaper00033126
- prdx-3 (putative peroxiredoxin prdx-3): (RNAi) WBPaper00042452
- hsp-4 (Endoplasmic reticulum chaperone BiP homolog;Heat shock 70 kDa protein D): (allele) WBPaper00033126
- T02H6.11 (Cytochrome b-c1 complex subunit 7): (RNAi) WBPaper00032903

Further genes annotated to more specific terms (44):
aak-2 acox-1.4 acs-4 acs-5 acy-3 atfs-1 atgl-1 C30H6.9 clk-1 clk-10 clk-2 clk-3 clk-4 clk-5 clk-6 clk-7 clk-9 cox-5B cpt-6 daf-2 dbd-5 F26E4.14 fahd-1 flp-18 frh-1
gei-8 gstk-1 gstk-2 haf-1 lid-1 mev-1 nduf-7 nol-53 phb-1 phb-2 rol-6 sdha-1 sdha-2 sdhb-1 sdhd-1 spg-7 T14B4.19 tpk-1 ulp-4

Identifier: WBPhenotype:0001835
Parent terms: is a organism metabolism processing variant
Child terms with annotated genes: oxygen consumption variant (44)
